# prostaglandin F synthase activity

Organism: Rattus norvegicus
Source: Gene Ontology annotations
Aspect: molecular function
Evidence codes: IBA biological aspect of ancestor; ISO sequence orthology; ISS sequence or structural similarity

Catalysis of the reaction: NADP+ + prostaglandin F2alpha = H+ + NADPH + prostaglandin D2.

Genes annotated directly (2):
- Akr1c3 (aldo-keto reductase family 1, member C3): enables, ISO
- Prxl2b (peroxiredoxin like 2B): enables, IBA; ISO; ISS PMID:18006499

Identifier: GO:0047017
Parent terms: is a oxidoreductase activity, acting on the CH-OH group of donors, NAD or NADP as acceptor
